Organism: Rattus norvegicus
Source: miEAA, GO Annotations indirect mature

microRNAs (1):
rno-miR-26a-5p

microRNA set: proximal dendrite (GO:1990635)
